Organism: Mus musculus
Source: Gene Ontology annotations
Aspect: biological process
Further genes annotated only to more specific terms: 676
Evidence codes: IBA biological aspect of ancestor; IDA direct assay; IEA electronic annotation; IMP mutant phenotype; ISO sequence orthology; ISS sequence or structural similarity; RCA reviewed computational analysis

Genes annotated directly (16):
- Bcl10 (B cell leukemia/lymphoma 10): involved in, ISS; IEA; ISO
- Bid (BH3 interacting domain death agonist): involved in, ISO
- Capn3 (calpain 3): involved in, IDA PMID:20460380
- Eda2r (ectodysplasin A2 receptor): acts upstream of or within, RCA PMID:12819136
- Gas1 (growth arrest specific 1): acts upstream of or within, IDA PMID:11906213
- Gatad2a (GATA zinc finger domain containing 2A): acts upstream of or within, IMP (occurs in embryo) PMID:17565372
- Gsdme (gasdermin E): involved in, IEA; ISS; ISO
- Lipa (lipase A, lysosomal acid type): acts upstream of or within, IMP PMID:21697390
- Npc1 (NPC intracellular cholesterol transporter 1): acts upstream of or within, IMP PMID:21697390
- P2rx7 (purinergic receptor P2X, ligand-gated ion channel, 7): acts upstream of or within, IMP (occurs in DN3 thymocyte) PMID:14761980; IDA PMID:16116196; IMP (occurs in T cell; occurs in spleen) PMID:16116196; IDA (occurs in lymphocyte) PMID:18097031
- Pkm (pyruvate kinase, muscle): involved in, IEA; ISO
- Ppif (peptidylprolyl isomerase F (cyclophilin F)): involved in, IMP PMID:15800627
- Prickle1 (prickle planar cell polarity protein 1): involved in, IMP PMID:29450535
- Relt (RELT tumor necrosis factor receptor): acts upstream of or within, RCA PMID:12819136
- Rnf130 (ring finger protein 130): involved in, IMP PMID:10806348; IBA
- Stk17b (serine/threonine kinase 17b (apoptosis-inducing)): involved in, ISO; IEA

Genes annotated directly: involved in, IEA (6):
Casp1, Casp2, Casp4, Nradd, Pjvk, Traf2

Genes annotated directly: involved in, IBA (4):
Htra2, Htra1, Ninj2, Htra4

GO term: programmed cell death
A process which begins when a cell receives an internal or external signal and activates a series of biochemical events (signaling pathway). The process ends with the death of the cell.
Identifier: GO:0012501
Parent terms: is a cell death
Child terms with annotated genes: apoptotic process (637); programmed cell death involved in cell development (13); symbiont-induced defense-related programmed cell death (1); autophagic cell death (8); cornification (9); programmed necrotic cell death (31); programmed cell death in response to reactive oxygen species (4); ferroptosis (4); granzyme-mediated programmed cell death signaling pathway (11); pyroptotic cell death (15); mitochondrial outer membrane permeabilization involved in programmed cell death (13)
